Organism: Arabidopsis thaliana
Source: Gene Ontology annotations
Aspect: molecular function
Evidence codes: IEA electronic annotation

Genes annotated directly: enables, IEA (4):
- PPOX
- GLU1 (glutamate synthase 1)
- GLU2 (glutamate synthase 2)
- GLT1 (NADH-dependent glutamate synthase 1)

Further genes annotated to more specific terms (22):
AO AO1 AT1G31490 At1g31672 AT1G31690 AT1G31710 AT1G51720 AT2G42490 AT2G46580 AT3G43670 AT4G12270 AT4G12280 AT4G12290 CKX2 CKX3 CKX4 CuAO1 GDH1 GDH2 GDH3 GLDP1 GLDP2

GO term: oxidoreductase activity, acting on the CH-NH2 group of donors
Catalysis of an oxidation-reduction (redox) reaction in which a CH-NH2 group acts as a hydrogen or electron donor and reduces a hydrogen or electron acceptor.
Identifier: GO:0016638
Parent terms: is a oxidoreductase activity
Child terms with annotated genes: glutamate synthase activity (3); oxidoreductase activity, acting on the CH-NH2 group of donors, NAD or NADP as acceptor (5); oxidoreductase activity, acting on the CH-NH2 group of donors, oxygen as acceptor (17); oxidoreductase activity, acting on the CH-NH2 group of donors, disulfide as acceptor (2); oxidoreductase activity, acting on the CH-NH2 group of donors, iron-sulfur protein as acceptor (2)
